NKX6-1 (NK6 homeobox 1)
Homo sapiens, ChEA3 tissue library, liver

Content: genes co-expressed with the factor in samples of this tissue

Co-expressed genes (300):
TINAGL1, MYOF, CHSY1, GLCE, CLSTN1, CDCP1, LBX1, RAX, ADAMTS18, HOXA10, FEZF1, CYTH3, SERPINB2, AKAP12, LAMA4, CCDC140, BHLHE23, METRNL, ECEL1P1, MMRN1, PAX3, CNTNAP3, CRIM1, APLN, HOXA9,
SNAPC1, SCN5A, HOXA11, KLK15, EEF1A1, MECOM, NXN, MYH9, IBSP, RP11-973N13.5, OR7E157P, OLIG2, ALDH1A3, VWF, ABR, ERAP2, UNCX, AFAP1, TMSB4XP8, ROBO3, HSPD1P16, RP11-335L23.2, DMP1, AC072052.7, LOX,
SPRR2D, CACNA1I, CDRT15P2, AC009237.17, AC009238.7, RP11-331F4.4, ISM1, MEPE, ACVRL1, LPCAT2, TXNDC5, HOXD8, SLC35F2, OR7E154P, HOXA5, PTX4, CH17-296N19.1, SOST, LAMP5, PCSK2, RP11-304F15.5, DLG1, KRTAP6-2, ULBP1, WWTR1,
PRSS23, VSIG8, LORICRIN, SERPINE1, SPOCK1, ARHGEF28, BMAL2, RP11-627D16.2, CLIP4, CAV1, CTD-2367A17.1, SPRR2C, PANX3, PLOD2, BNIP3P41, CSNK1E, POFUT4, FAM43A, CNTNAP3B, EPAS1, CLEC4GP1, MEGF6, HOXA6, LIPI, SASH1,
EPB41L3, SYNJ2, ALX4, DCHS1, ZDHHC13, BRF2, RPS20P31, FLT1, FAM171B, S100A2, PTGER4P2, KLKP1, CH17-164J11.1, PLEKHG5, REEP3, TMEM184B, CUZD1, SWAP70, VEGFC, TMEM158, ECEL1P2, PLAU, LCA5, CCNQP3, R3HDM2P1,
TCF3, HOXB4, WDR47, RP11-124G5.2, C2CD2, SMURF2, CRYBG3, MMRN2, CTD-3074O7.7, ADAM9, IL2RA, EBF2, PNMA2, SLC7A11, CHST3, FOXC1, MICB, GPR161, SLC32A1, SPACDR, EHD4, RAI14, SNX25, BNIP3P3, SPOCK3,
SLC6A6, AC000041.10, COL11A2, IFNWP19, MYH15, EXT2, GRID2IP, HOXD11, SCRN1, NFE2L3, FRMD5, AC016727.3, LEF1, ARHGAP1, ADGRG6, RASL11B, KPNA4, DISP3, UGCG, EDN1, EGFL7, CACNG6, PTTG1IP, RP11-375A20.1, HRH1,
ECE1, CDH24, MGAT5, KLK2, PTPDC1, NEUROG2, KLK5, CAVIN1, ZBTB7C, TSPAN5, PGM5, RIPPLY2, PTPN14, CADPS, PLCB3, SAMD8, DDX24, RPSAP52, DNAH11, PCDH10, GALNT15, HMGN1P13, ANTXR1, PECAM1, NTN4,
STX6, PLCB4, MYO1C, CT476828.11, CT476828.22, TRPC1, CFAP95, LIMK1, CELF3, SMCO2, JAG2, GPR176, SLC7A8, TWIST1, KBTBD11-OT1, ARHGAP24, LRRN1, CCND1, SMAD6, CBL, EPHB2, ATG13, PDGFB, GEM, MAN1B1,
CEP55, ATP5PBP5, AC098831.4, NIBAN2, RIC1, ZNF496, RP11-187C18.3, SOX8, INSC, NCEH1, CIMIP2B, WNT7B, XXYLT1, CD9, UBTFL8, OXCT2P1, QRFP, COL8A1, RP11-179D22.1, EIF4H, IRX4, CTD-2105E13.6, SMG6, UNC5B, DUSP7,
FHL2, PTX3, TGFA, EXOC1, GPRC5A, TSPAN14, CD59, AGRN, SLFN11, DUSP4, RP11-529A4.4, ETV5, AC069513.1, MSRB3, APCDD1, LHFPL1, PGLYRP3, CYP4F34P, AKT3, FKBP14, WFIKKN2, BCL2L2, RAB23, PLXNA1, JHY,
WNT10A, SP7, CH17-128G5.1, ADAM21P1, RP11-137L10.5, HIC1, AC013403.13, BNIP3P4, PLEKHB2, RASSF3, CDK17, BCR, RP11-216M21.4, DESI2, ASAP2, ITGA6, NHSL3, PIP5K1A, ENTREP1, EPHA8, MLF1, QSOX1, LOXL2, RP11-382A20.3, ELN
